germ cell nucleus (GO:0043073)
Caenorhabditis elegans, WormEnrichr library GO Cellular Component AutoRIF

Set type: genes linked to the term through PubMed papers that mention both

Genes (212):
air-2, akir-1, anc-1, atl-1, atz-1, bir-1, brc-1, brc-2, brd-1, bro-1, cacn-1, car-1, cdc-48.1, cdc-48.2, ced-13, ced-9, cep-1, cgh-1, cki-1, cku-70, cku-80, cls-2, comp-1, cosa-1, cpar-1,
crt-1, cul-2, cul-3, cul-4, cye-1, daf-12, daf-16, daf-2, daf-36, daf-9, dao-5, dlc-1, dpl-1, dpy-10, dpy-5, drh-3, egl-1, ego-1, ego-2, ekl-1, emr-1, end-1, evl-14, F46C5.9, fan-1,
fbf-1, fbf-2, fem-1, fem-3, figl-1, fzy-1, ges-1, gld-1, glh-1, glp-1, glp-4, goa-1, gpa-16, gsp-1, gsp-2, haf-6, hal-2, hcp-1, hcp-3, him-10, him-14, him-18, him-3, him-6, him-8,
his-24, his-71, his-72, hlh-30, hpl-1, hpl-2, hrde-1, htas-1, htp-3, htz-1, ifet-1, ima-1, ima-2, ima-3, jhdm-1, jmjd-1.2, kgb-1, klp-18, klp-19, kri-1, lab-1, lars-1, lem-2, lem-3, let-418,
let-60, let-858, let-99, lig-4, lin-12, lin-23, lin-35, lin-53, lin-9, lmn-1, lrr-1, lsd-1, lys-9, mbk-2, mdf-1, mdl-1, mei-1, mei-2, mel-26, mel-28, mep-1, mes-2, mes-3, mes-4, mes-6,
mesp-1, mett-10, mex-1, mml-1, mog-3, morc-1, mpk-1, mrg-1, mrt-2, mut-16, mxl-2, mys-1, ncbp-2, nmy-2, nos-1, nos-2, npp-1, npp-11, npp-13, npp-3, npp-4, nrde-1, nrde-2, nrde-3, nrde-4,
ooc-5, pab-1, par-3, par-6, patr-1, pcn-1, pgl-1, pie-1, pph-4.1, prde-1, prom-1, prp-8, puf-8, rad-51, rbr-2, rec-8, rha-1, rol-6, rrf-1, rsd-2, rsd-6, rsr-2, sep-1, set-1, set-17,
set-2, set-25, set-32, sfa-1, sir-2.1, skn-1, slx-1, smo-1, spe-27, spe-4, spe-44, spe-46, spe-5, spe-8, spr-1, spr-5, sqt-1, stip-1, sun-1, syp-2, syp-3, tcer-1, teg-1, tra-2, trt-1,
tsp-12, uaf-1, ubxn-3, ufd-1, unc-119, unc-54, unc-84, utx-1, xnd-1, xpf-1, ztf-8, zyg-12
